Organism: Mus musculus
Source: CellMarker 2.0
Tissue: Embryo
Condition: normal

Marker genes (4):
- Sostdc1 (sclerostin domain containing 1): experiment (PMID 30787437)
- Ttr (transthyretin): experiment (PMID 30787437)
- Kcne2 (potassium voltage-gated channel, Isk-related subfamily, gene 2): experiment (PMID 30787437)
- Htr2c (5-hydroxytryptamine (serotonin) receptor 2C): experiment (PMID 30787437)

Cell type: Ependymal cell, Embryo
Cell Ontology: CL:0000065
Papers: The single-cell transcriptional landscape of mammalian organogenesis. Nature 2019 (PMID 30787437)
